PROX2 (prospero homeobox 2)
Homo sapiens, ChEA3 tissue library, all tissues

Content: genes co-expressed with the factor in samples of this tissue

Co-expressed genes (300):
PUS7L HTN1 AKR7L FCRL5 CLN5 DDX10P1 TIGD1 RP11-114M5.1 GLIPR1L2 LHFPL5 HTN3 DYNAP CCDC125 RP11-58A17.3 HELB AL023806.1 ZNF90P2 KCNV1 EFCAB6 RP11-453N18.1 SCART1 ZNF37BP SLC22A20P VN1R42P CACNA1F
SPATA6L INTS6 ERVW-1 ZNF16 FRK CFAP69 TEX35 APOL4 ACOT11 RP11-47G11.2 HEATR9 FBXO15 ZNF425 CARF AC126365.1 RP11-814E24.3 EYS INTU ALPK1 ATM ANKRD36BP2 TEX9 ZNF285BP RP11-710M11.1 ZNF519
RP1-7G5.5 AP002962.1 PRDM7 CCDC169 BOLA2P3 ZNF814 RP1-76C18.1 GPR179 AC138028.1 ASPA AP000769.1 NCOA2 N4BP2L2 PCDH9 OTUD7B DDHD1 PRR5-ARHGAP8 SLC9D1 TFPI B4GALNT2 NOTCH2NLA SPATA31G1 CLLU1 SPG11 RP11-286N22.8
ARHGAP11B GSTO2 TRIM73 CTD-2207O23.3 HTRA4 TMCO5A TET2 GJA9 MARCHF8 ZNF780A RP13-638C3.6 CCDC122 MTRFR TRIM4 GRAMD4P3 RP11-44F14.1 SMG1P7 MBD5 ASB3 NBEAP1 NDUFA9P1 RP5-1063M23.3 BANP ADGRD2 ZNF37A
OR7D2 ARL11 MDM4 SLC25A37 RP11-47I22.4 CFLAR ADAM32 SUMO4 FOXL2NB GK5 INO80C KIAA0586 ZC3H11D RP4-576H24.2 RP11-568K15.1 RP11-484L7.2 SLFN12L RP11-151G12.2 AKAP13 RP11-455G16.1 FOXD4L3 RPAP2 POTEC POTED RP11-749H20.3
CCL8 PRADC1P1 FGD2 MMS22L AC008072.1 DOCK8 OTUD6A KCNE4 ZNF621 TCAF2 HPSE FBXO4 PDE4DIPP4 AC002056.3 SNX29P2 RP11-700F16.2 NXNL2 TRPV5 SULT1B1 CRLF3 CREBRF ZNF200 MEIOC SFXN2 PKD2L2
CTAGE7P RP11-624J6.2 ANKRD44 DDX53 LDHAL6CP TMEM154 ZNF670-ZNF695 ZNF233 TPH2 SMCHD1 TTC21B RP1-128O3.6 ZNF561 TENT5C DCAF16 WHAMMP3 ASB4 USP15 TRIM58 ATP9B RP11-420A21.1 MIPOL1 PIAS2 C8orf44 TCEANC
PDE6A ANKLE1 ZNF736 IGFL4 TTC34 CATSPERB RP11-383G6.4 HLA-L HMGB1P46 LINC02898 RP11-113C12.4 FGD6 OLA1P3 RP11-307A17.2 DRC8 STPG4 TMEM182 NDUFS3 ASH1L FILIP1 TCF23 POFUT4 OVCH1 ZNF781 CD46P1
RP11-211G3.2 ASTN2 SRD5A1 TCP11L2 ZBTB25 C10orf53 ZNF442 NUGGC FBXO48 CTD-2623N2.3 XRCC2 POLM MYLK3 RP11-383G10.1 POU5F2 RP11-133L14.2 RP11-177B4.1 XAF1 ARHGAP15 RP11-167N24.3 KCTD4 BP-21201H5.1 APOL6 HTR4 RP11-386I23.1
RSBN1L RP11-90O23.1 RP11-536C10.3 SZT2 SPTLC3 FAM228B GS1-124K5.7 FRMPD3 MKRN1 RP11-16E18.1 RP11-507M3.1 TACR2 RAB21 ASCL4 WTIP C2orf92 VN1R12P YWHAQP5 BNIP3P40 TMEM212 GALR1 SHC4 CARINH CTB-133G6.1 OPRD1
ENOSF1 PCDHA4 EMSY PAAF1 SORL1 ZNF471 CFL1P1 LGALS17A SP100 VPS13B CYB5R4 C19orf67 AC073333.1 BAZ2B BNIP3L KYNU ZNF224 PGBD2 DCAF12 RP11-99A14.1 NBPF19 GPR174 ZNF280D CLDN14 NDUFA5
KRT8P21 SUCLG2P4 CYB5R5 RP11-10O17.1 RAPGEF2 SNAPC5P1 RP11-457K10.2 IL15 FAM111B EPPIN LYST RP11-1378G18.1 RP11-456P18.2 RP11-1023L17.1 RPS12P20 NBPF10 GUSBP3 BOD1L1 AP4S1 DPY19L2P2 TCHHL1 ZNF626 ZNF879 AC144568.4 TMEM236
